Gene set: neuronal
Species: Homo sapiens
Database: Harmonizome dataset GeneRIF Biological Term Annotations
Set type: biological term
Association: gene-biological term associations from literature-supported statements describing functions of genes
Measurement: association by literature curation

Genes (980):
ABCA1, ABCG1, ABL1, ACHE, ACTG1, ACTN1, ADAM10, ADAP1, ADCYAP1, ADCYAP1R1, ADGRA1, ADH5, ADORA2A, AGAP2, AGER, AGT, AGTR1, AGTR2, AIFM1, AK1, AKAP12, AKAP9, AKT1, AKT2, AKT3,
ALDH7A1, ALK, ALOX5, ALS2, ANG, ANK3, ANKS1B, ANOS1, ANP32A, AP3M2, APAF1, APBA1, APBA2, APBB1, APC, APEX1, APH1A, APH1B, APLN, APOBEC3G, APOD, APOE, APP, AQP1, AQP4,
ARAF, ARF6, ARHGEF28, ARHGEF4, ARNT2, ARX, ASCL1, ASIC1, ASIC3, ASPM, ATAD2B, ATCAY, ATF3, ATG5, ATM, ATN1, ATP13A2, ATP1A1, ATP1B1, ATP1B2, ATP2B2, ATXN3, AXL, B3GAT2, B4GALT2,
BACE1, BACE2, BAG1, BAG3, BAX, BCAT1, BCL2, BCL2L1, BCL2L11, BDNF, BECN1, BICD1, BIRC5, BLM, BRAF, BRI3, BTBD10, C3, C9orf72, CA7, CA8, CACNA1A, CACNA1G, CACNA1H, CACNA1I,
CACYBP, CALB2, CALHM1, CALM1, CALM2, CAMK1, CAMK1G, CAMK2A, CAMK2D, CAMK4, CAMKK2, CAMTA1, CAPN1, CAPNS2, CAPRIN1, CARD9, CARTPT, CASP3, CASP4, CASP6, CASP9, CAST, CAV1, CAV2, CBL,
CBS, CC2D1A, CCDC141, CCK, CCKBR, CCL2, CCL3L1, CCND1, CCND2, CCNT1, CCR1, CCR5, CDCA5, CDH1, CDH2, CDH8, CDK1, CDK4, CDK5, CDK5R1, CDKL5, CDKN1A, CDKN1B, CEBPA, CEBPB,
CEND1, CEP89, CFL1, CHAT, CHMP2B, CHRM1, CHRNA3, CHRNA4, CHRNA7, CHRNB2, CHRNB4, CIB1, CLCN2, CLN3, CLN5, CLN6, CLN8, CLN9, CLP1, CNGA1, CNR1, CNR2, CNTF, CNTN2, COIL,
COL17A1, COL18A1, COMT, CPEB1, CREB1, CREBBP, CREG2, CRHR1, CRLF3, CSF1, CSF1R, CSK, CST3, CTDSP1, CTSB, CTSF, CTSL, CXCL1, CXCL12, CXCL16, CXCR3, CXCR4, CYB5B, CYBB, CYGB,
CYP19A1, CYP2D6, DAO, DAOA, DAPK1, DCDC2, DCHS1, DCN, DCTN1, DCX, DDC, DERL1, DFFA, DHCR24, DIAPH1, DISC1, DIXDC1, DKK1, DLD, DLG1, DLG4, DLST, DNAJB2, DNAJC5, DNM1,
DNM1L, DNMT1, DNMT3A, DNMT3B, DOCK3, DOCK7, DOK4, DPYSL2, DPYSL3, DPYSL5, DRD1, DRD2, DRD3, DRD4, DSCAM, DST, DTNBP1, DYNC1H1, DYNLT1, DYRK1A, E2F1, ECE1, ECEL1, EDN1, EEA1,
EEF2, EFHD1, EGF, EGFR, EGLN3, EGR1, EIF2AK2, EIF3E, EIF4A3, ELAVL2, ELK1, ELP1, ENO2, EPB41L1, EPHA8, EPHB2, EPM2A, EPO, EPOR, ERBB4, ERMARD, ESR1, ESR2, EWSR1, EXTL3,
EZH2, F2R, FAAH, FAM107A, FAS, FASLG, FAT4, FBXO31, FCGR2B, FCRL1, FECH, FES, FEZ1, FGD1, FGF14, FGF2, FGFR1, FGFR2, FIG4, FKBP1A, FKBP4, FLI1, FMR1, FNBP1L, FOS,
FOXA2, FOXD3, FOXO1, FOXO3, FOXP2, FOXP3, FRMD7, FSCN1, FUS, FXYD1, FYN, GABBR2, GABRA2, GABRA4, GABRA6, GABRB3, GABRG2, GAD2, GAN, GAP43, GAPDH, GAS7, GATA2, GBA1, GCG,
GDNF, GFAP, GFRA1, GIT1, GJA1, GJD2, GJD3, GLI3, GLP1R, GLRX, GLS, GLS2, GMPPB, GNRH1, GNRHR, GPM6A, GPM6B, GPR35, GPR50, GPSM2, GRB2, GRIK4, GRIN1, GRIN2B, GRIN3A,
GRK2, GRM1, GRM2, GRM3, GRM4, GRN, GSK3B, GULP1, GZMB, HCN1, HCRT, HDAC1, HDAC3, HDAC6, HES1, HEXIM1, HFE, HGF, HIF1A, HIP1, HIP1R, HIPK2, HK1, HLA-DRB1, HMOX1,
HNRNPK, HOXA1, HOXC9, HRAS, HSD11B1, HSP90AA1, HSPA1A, HSPA4, HSPA6, HSPA8, HSPA9, HSPB1, HSPB2, HSPD1, HTR1A, HTR1B, HTR1D, HTR6, HTRA2, HTT, ICA1, ID1, ID2, ID3, ID4,
IGF1, IGF2BP1, IGFBP3, IGFBP5, IGLON5, IL13, IL1B, IL2, IL3, IL6, IL7, ILK, IMPG1, INA, INS, IQGAP1, IRF1, IRS2, ITGA2, ITGA3, ITGA5, ITGA9, ITGB1, ITGB3, ITM2B,
ITPR1, ITSN2, JAK2, JUN, KALRN, KAT2B, KCNA1, KCND2, KCNE3, KCNH2, KCNIP3, KCNJ10, KCNJ11, KCNJ9, KCNK2, KCNMA1, KCNMB4, KCNN3, KCNQ2, KCNQ3, KCNQ4, KDM1A, KDM5C, KDR, KEAP1,
KEL, KHDRBS1, KIAA0319, KIF13B, KIF1A, KIF2B, KIF5A, KIFBP, KLF11, KRT19, KRT7, L1CAM, L1RE1, LANCL1, LEP, LEPR, LGALS1, LGI1, LGMN, LHX5, LHX8, LINGO1, LMTK2, LMX1A, LOC643387,
LRRK2, LRRN1, MAFD2, MAGEA12, MAOA, MAP1B, MAP1LC3A, MAP2, MAP2K1, MAP2K4, MAP3K10, MAP3K11, MAP3K5, MAPK1, MAPK10, MAPK13, MAPK14, MAPK3, MAPK7, MAPK8, MAPK8IP1, MAPT, MARCHF5, MARCKSP1, MARK1,
MARK4, MBP, MCFD2, MCL1, MCRS1, MDGA1, MECP2, MED12, MED19, MED26, MEF2C, MET, MFGE8, MFN2, MFSD8, MGAT5B, MIAT, MIR106B, MIR124-1, MIR126, MIR132, MIR137, MIR138-1, MIR142, MIR200C,
MIR21, MIR212, MIR26B, MIR302B, MIR338, MIR34A, MIR432, MIR497, MIR9-1, MIRLET7B, MLLT11, MME, MMP1, MMP2, MMP3, MMP9, MPO, MPPED2, MRAS, MST1, MT3, MTHFR, MTNR1A, MTOR, MYC,
MYCN, MYO5A, NAAA, NAE1, NAIP, NAMPT, NBAT1, NBN, NBR1, NCAM1, NCOA7, NCS1, NDEL1, NDN, NEDD4, NEFL, NES, NEU4, NEUROD1, NEWENTRY, NEXMIF, NF1, NF2, NFASC, NFATC4,
NFE2L2, NFKB1, NFKBIA, NFX1, NFYB, NGB, NGF, NGFR, NKX2-1, NKX2-2, NLGN3, NLRP1, NLRP3, NMNAT1, NMNAT2, NNAT, NNT, NODAL, NOS1, NOS1AP, NOS2, NOS3, NOTCH1, NOX1, NPDC1,
NPTN, NPTX1, NPTX2, NPY, NQO1, NR4A1, NR4A2, NRCAM, NRDC, NRF1, NRG1, NRP1, NRTN, NSF, NTF3, NTRK1, NTRK2, NTRK3, NUMB, OGDH, OLFML2A, OLIG2, OPA1, OPRM1, OSTM1,
OTX1, OTX2, OXTR, P2RX4, P2RX7, P2RY4, PA2G4, PACRG, PAFAH1B1, PANK2, PARD3, PARK7, PARP1, PAWR, PAX6, PBX1, PCP4, PCSK1, PCSK2, PCSK5, PDCD10, PDGFC, PDIA2, PDPK1, PDYN,
PEBP1, PEG3, PFN1, PHF21A, PHLPP1, PHOX2A, PHOX2B, PICK1, PIK3C3, PIK3CG, PIN1, PINK1, PIP4K2A, PIP5K1C, PITX2, PITX3, PLA2G1B, PLA2G3, PLA2G6, PLAAT4, PLAT, PLAUR, PLCG1, PLCH2, PLP1,
PLXNB3, PMAIP1, PNPLA6, POLB, POLG, POMC, POMGNT1, POMT1, POU2F2, POU4F1, PPARD, PPARG, PPARGC1A, PPIA, PPID, PPP1CA, PPP2R1A, PPP2R2B, PPP4R2, PPT1, PQBP1, PRDX5, PREX1, PRIMA1, PRKAA1,
PRKACA, PRKCA, PRKCB, PRKCD, PRKCE, PRKCG, PRKCSH, PRKCZ, PRKDC, PRKN, PRNP, PROM1, PSEN1, PSEN2, PSMC5, PSMD1, PTEN, PTGDS, PTGER3, PTGS2, PTPA, PTPN1, PTPN5, PTPRO, PVALB,
RAB1A, RAB39B, RAB3A, RAB5A, RAB6B, RAC1, RAC3, RACK1, RAE1, RANBP2, RAP1A, RARA, RARG, RASA1, RB1, RB1CC1, RBFOX1, RBFOX3, RCAN1, REEP1, REEP2, REG1A, RELA, RELN, REM2,
REST, RET, RGS6, RHOA, RIC3, RIT1, RIT2, RNF19A, ROBO1, ROBO4, ROCK2, ROGDI, RPS6KA5, RPS6KB1, RRAS, RTN3, RTN4, RTN4RL2, RUNX1, RUSC1, RXRA, S100A10, S100B, SALL2, SCAMP5,
SCD5, SCG2, SCG3, SCGN, SCN1A, SCN1B, SCN2A, SCN3A, SCN8A, SCN9A, SCNN1D, SDC2, SELENOH, SELENOP, SELENOW, SEMA3A, SEPTIN5, SERPINE1, SESN2, SET, SETDB1, SETX, SF1, SGK1, SH2B3,
SIL1, SIRT1, SIRT2, SKP2, SLC10A4, SLC11A2, SLC12A2, SLC12A5, SLC12A6, SLC16A2, SLC16A7, SLC17A5, SLC17A7, SLC18A3, SLC1A1, SLC1A3, SLC22A4, SLC24A2, SLC25A14, SLC25A27, SLC25A38, SLC29A1, SLC2A13, SLC2A3, SLC2A4,
SLC2A4RG, SLC44A1, SLC44A4, SLC5A1, SLC5A7, SLC6A3, SLC6A4, SLC6A5, SLC8A3, SLC9A1, SLC9A5, SLIT2, SMARCA1, SMARCA4, SMN1, SMPD1, SNCA, SNCAIP, SOCS3, SOD1, SOD2, SORL1, SOX1, SOX2, SOX6,
SP1, SPART, SPAST, SPRY2, SPTLC1, SQSTM1, SRC, SRF, SRR, SRRM2, SSH1, SST, SSTR2, ST6GAL2, STAT3, STAT5A, STAU2, STIM2, STK11, STK3, STMN2, STRADA, STUB1, STX1A, SUMO1,
SYN1, SYNGAP1, SYP, TAAR1, TAC1, TACR1, TAGLN3, TARDBP, TAX1BP1, TBP, TCAP, TCF3, TGFBR2, TGFBR3, TGM1, TH, TIMM50, TIMP2, TIMP3, TJP1, TLR2, TLR3, TLR7, TLR8, TLX2,
TMED10, TMEM100, TNF, TNFSF10, TOP2A, TOP2B, TOR1A, TP53, TP73, TPH1, TPH2, TPI1, TPM3, TPP1, TRAP1, TRIM9, TRIO, TRPA1, TRPC1, TRPM4, TRPM7, TRPM8, TRPV1, TSC1, TSC2,
TSPAN12, TTC3, TUBA1A, TUBA1B, TUBB2B, TUBB3, TWNK, UBB, UBE2A, UBE2K, UBE3A, UBE3B, UBQLN1, UBR4, UCHL1, UCP2, UCP3, UGCG, UPF3B, USP14, USP47, USP9X, VAMP2, VAMP7, VAPB,
VCAN, VEGFA, VIP, VRK1, VTI1A, WASL, WDR5, WEE1, WIPF1, WNK3, WNT1, WNT11, WNT4, WT1, WWC1, WWOX, YARS1, YWHAE, YY1, ZBTB18, ZC3H14, ZEB2, ZFYVE27, ZIC2, ZNF148,
ZNF175, ZNF395, ZNRF1, ZNRF2, ZSCAN10
